# LINC02683

Organism: Homo sapiens
Source: Enrichr library lncHUB lncRNA Co-Expression
Set type: genes whose expression correlates most with the named gene across public RNA-seq samples
Resource: https://amp.pharm.mssm.edu/lnchub/

Genes (100):
ZNF777, PTDSS2, F8A2, GPR143, FHIT, TSPAN10, SNX8, GLMP, DIPK1B, TRAPPC9, LURAP1, SLC27A1, HIGD2A, ZNF280B, VAT1, MAF1, AGBL5, ARL2-SNX15, ACCSL, WT1, PKNOX2, EXTL1, HSD17B14, SLC7A4, SLX9,
GAPDHS, NOP16, ZNF414, FN3K, HOXD1, THAP8, FNDC10, MOSPD3, TRPM1, RENBP, ZBTB9, OR7A5, PTPN23, VPS37D, S100A13, KCNK15, CATSPERH, F8A3, CD81, AP5B1, SOX10, GPR150, MAP3K11, C16orf96, SPON1,
CAPN3, ZNF358, C10orf90, PNMA6A, LRRN4CL, HTR3A, ARL2, KIF25, KIF6, PPT2, RNASEK, PNMA3, DOK5, UBL7, HSF1, LNP1, CLCN7, AGPAT1, ZFPL1, HOXD4, ATP6V0C, S100A1, ALX1, TMEM201, SMIM29,
PAX3, LRMDA, ZNF362, SLC24A5, ANKRD13C-DT, CABLES1, DNAJC30, SLC6A17, VEGFB, MLANA, HSPB2, DNAJC4, CHCHD6, MPV17, ZC3H3, VPS18, PARS2, TBC1D7, ZNF771, TIGD5, BBLN, SLC45A2, OR7C1, CUTA, BPIFB3
